Organism: Schizosaccharomyces pombe
Source: Gene Ontology annotations
Aspect: molecular function
Evidence codes: IBA biological aspect of ancestor; IDA direct assay; IEA electronic annotation

Genes annotated directly (1):
- cca2 (ATP/CTP tRNA nucleotidyltransferase): enables, IDA (part of tRNA 3'-terminal CCA addition) PMID:30528393; IBA; IEA

GO term: ATP:3'-cytidine-cytidine-tRNA adenylyltransferase activity
Catalysis of the reaction: a tRNA with a 3' CC end + ATP = a tRNA with a 3' CCA end + diphosphate.
Identifier: GO:0052929
Synonyms: ATP:3'-CC-tRNA adenylyltransferase activity
Parent terms: is a adenylyltransferase activity; is a catalytic activity, acting on a tRNA
